Organism: Homo sapiens
Source: miEAA, NPInter precursor

microRNAs (2):
hsa-mir-181c hsa-mir-181d

microRNA set: RP11-438N16.1
